microRNA set: tripeptide transmembrane transporter activity (GO:0042937)
Species: Mus musculus
Database: miEAA, GO Annotations indirect mature

microRNAs (20):
- mmu-miR-10a-5p
- mmu-miR-10b-5p
- mmu-miR-1192
- mmu-miR-1195
- mmu-miR-1199-5p
- mmu-miR-139-5p
- mmu-miR-1934-5p
- mmu-miR-298-5p
- mmu-miR-3082-5p
- mmu-miR-3089-5p
- mmu-miR-3105-5p
- mmu-miR-339-5p
- mmu-miR-495-3p
- mmu-miR-5108
- mmu-miR-5135
- mmu-miR-665-3p
- mmu-miR-706
- mmu-miR-709
- mmu-miR-759
- mmu-miR-804
